# bone marrow disease

Organism: Homo sapiens
Source: Harmonizome dataset DISEASES Curated Gene-Disease Association Evidence Scores
Set type: disease
Association: gene-disease associations by integrating evidence from manual literature curation
Measurement: association by literature curation

Genes (38):
- ALAS2 (5'-aminolevulinate synthase 2)
- BRCA2 (BRCA2 DNA repair associated)
- BRIP1 (BRCA1 interacting DNA helicase 1)
- CENPS (centromere protein S)
- EGLN1 (egl-9 family hypoxia inducible factor 1)
- EPAS1 (endothelial PAS domain protein 1)
- EPOR (erythropoietin receptor)
- ERCC4 (ERCC excision repair 4, endonuclease catalytic subunit)
- FANCA (FA complementation group A)
- FANCB (FA complementation group B)
- FANCC (FA complementation group C)
- FANCD2 (FA complementation group D2)
- FANCE (FA complementation group E)
- FANCF (FA complementation group F)
- FANCG (FA complementation group G)
- FANCI (FA complementation group I)
- FANCL (FA complementation group L)
- FANCM (FA complementation group M)
- HFE (homeostatic iron regulator)
- JAK2 (Janus kinase 2)
- PALB2 (partner and localizer of BRCA2)
- RAD51C (RAD51 paralog C)
- RPL11 (ribosomal protein L11)
- RPL15 (ribosomal protein L15)
- RPL26 (ribosomal protein L26)
- RPL35A (ribosomal protein L35a)
- RPL5 (ribosomal protein L5)
- RPS10 (ribosomal protein S10)
- RPS17 (ribosomal protein S17)
- RPS19 (ribosomal protein S19)
- RPS24 (ribosomal protein S24)
- RPS26 (ribosomal protein S26)
- RPS29 (ribosomal protein S29)
- RPS7 (ribosomal protein S7)
- SLX4 (SLX4 structure-specific endonuclease subunit)
- STRA13
- TET2 (tet methylcytosine dioxygenase 2)
- VHL (von Hippel-Lindau tumor suppressor)
